ZYG11B
Homo sapiens, Enrichr library BioPlex 2017

Set type: proteins that physically interact with the named protein or belong to its complex
Resource: http://bioplex.hms.harvard.edu/

Genes (31):
- AP1G2 (adaptor related protein complex 1 subunit gamma 2)
- AP3S1 (adaptor related protein complex 3 subunit sigma 1)
- ATP13A1 (ATPase 13A1)
- AZU1 (azurocidin 1)
- CDCA5 (cell division cycle associated 5)
- CLEC11A (C-type lectin domain containing 11A)
- CLPSL1 (colipase like 1)
- CROCC (ciliary rootlet coiled-coil, rootletin)
- CUTA (cutA divalent cation tolerance homolog)
- GLB1L3 (galactosidase beta 1 like 3)
- GPR137B (G protein-coupled receptor 137B)
- HDAC7 (histone deacetylase 7)
- HLX (H2.0 like homeobox)
- KIF22 (kinesin family member 22)
- LCOR (ligand dependent nuclear receptor corepressor)
- LOC554223
- MCAT (malonyl-CoA-acyl carrier protein transacylase)
- MRM1 (mitochondrial rRNA methyltransferase 1)
- MTDH (metadherin)
- NECAB2 (N-terminal EF-hand calcium binding protein 2)
- NECAP2 (NECAP endocytosis associated 2)
- OS9 (OS9 endoplasmic reticulum lectin)
- PIMREG (PICALM interacting mitotic regulator)
- PRSS50 (serine protease 50)
- PYCARD (PYD and CARD domain containing)
- RGS20 (regulator of G protein signaling 20)
- ST6GAL1 (ST6 beta-galactoside alpha-2,6-sialyltransferase 1)
- TAFA4 (TAFA chemokine like family member 4)
- TRPT1 (tRNA phosphotransferase 1)
- TSGA10IP (testis specific 10 interacting protein)
- WFDC9 (WAP four-disulfide core domain 9)
